Organism: Caenorhabditis elegans
Source: WormEnrichr library GO Biological Process GeneRIF
Set type: genes linked to the term through PubMed papers that mention both

Genes (20):
arl-13, arl-3, bbs-8, dyf-2, fbf-1, hyls-1, ifta-1, ifta-2, klp-11, klp-20, mks-5, nphp-1, nphp-4, osm-12, osm-3, sas-5, sas-6, tba-5, tbb-4, xbx-1

Gene list: cilium assembly (GO:0060271)
